cataract 48
Caenorhabditis elegans, Alliance of Genome Resources disease annotations

A cataract that has material basis in homozygous mutation in the DNMBP gene on chromosome 10q24 and is characterized by infantile or early-childhood cataracts and visual impairment.

Identifier: DOID:0070354
Synonyms: CTRCT48; DNMBP-RELATED CONDITION
Parent terms: is a autosomal recessive disease; is a cataract
Evidence codes: IEA electronic annotation

Associated genes (2):
- dnbp-1 (SH3 domain-containing GRB2-like protein;SH3 domain-containing protein): implicated via orthology, IEA based on DNMBP (Hsa)
- tiam-1 (DH domain-containing protein): implicated via orthology, IEA based on sif (Dme)
